# ferric oxide

Organism: Homo sapiens
Source: Harmonizome dataset CTD Gene-Chemical Interactions
Set type: chemical
Association: gene-chemical associations by manual literature curation
Measurement: association by literature curation

Genes (38):
AKT1, ATF3, ATG5, BAX, BCL2, BCL2L11, BECN1, CANX, CASP3, CAT, CDKN1A, CDKN1B, CXCL8, CYP1A1, DDIT3, EGFR, ERN1, GADD45A, GSR, ICAM1, IL1B, IL2, IL4, IL5, IL6,
JUN, LAMP1, LAMP2, MAP1LC3A, MAP1LC3B, MAPK1, MAPK3, RIPK1, RIPK3, SOD1, SOD2, TNF, TP53

Link: http://ctdbase.org/detail.go?type=chem&acc=C000499
